Organism: Xenopus laevis
Source: Alliance of Genome Resources disease annotations
Evidence codes: IEA electronic annotation

Associated genes (1):
- glb1.L (galactosidase beta 1 L homeolog): implicated via orthology, IEA based on GLB1 (Hsa)

Disease: GM1 gangliosidosis type 2
A GM1 gangliosidosis that is characterized by slowly progressive generalized neurodegeneration and mild skeletal changes, with onset between 7 months and 3 years of age.
Identifier: DOID:0080501
Synonyms: generalized GM1 gangliosidosis, juvenile type; generalized GM1 gangliosidosis, late-infantile type; generalized GM1 gangliosidosis, type 2; generalized GM1 gangliosidosis, type II; GM1G2; GM1-gangliosidosis, type II
Parent terms: is a GM1 gangliosidosis
